# lipid metabolic process

Organism: Dictyostelium discoideum
Source: Gene Ontology annotations
Aspect: biological process
Further genes annotated only to more specific terms: 320
Evidence codes: IBA biological aspect of ancestor; IEA electronic annotation; ISS sequence or structural similarity

The chemical reactions and pathways involving lipids, compounds soluble in an organic solvent but not, or sparingly, in an aqueous solvent. Includes fatty acids; neutral fats, other fatty-acid esters, and soaps; long-chain (fatty) alcohols and waxes; sphingoids and other long-chain bases; glycolipids, phospholipids and sphingolipids; and carotenes, polyprenols, sterols, terpenes and other isoprenoids.

Genes annotated directly (1):
- DDB_G0289993 (acyl-CoA oxidase): involved in, ISS

Genes annotated directly: involved in, IEA (63):
acad8, DDB_G0267488, DDB_G0268346, DDB_G0268890, DDB_G0269228, DDB_G0269908, DDB_G0270934, DDB_G0271374, DDB_G0272807, DDB_G0273105, DDB_G0273219, DDB_G0273703, DDB_G0273837, DDB_G0273949, DDB_G0274499, DDB_G0274509, DDB_G0274675, DDB_G0274881, DDB_G0274883, DDB_G0274967, DDB_G0277473, DDB_G0277703, DDB_G0277723, DDB_G0278621, DDB_G0279705,
DDB_G0279713, DDB_G0281671, DDB_G0282153, DDB_G0283551, DDB_G0283553, DDB_G0283595, DDB_G0284339, DDB_G0284423, DDB_G0286651, DDB_G0286653, DDB_G0288005, DDB_G0288651, DDB_G0288801, DDB_G0289081, DDB_G0289349, DDB_G0289839, DDB_G0290085, DDB_G0290225, DDB_G0291113, DDB_G0291354, DDB_G0291394, DDB_G0292110, DDB_G0292340, DDB_G0292508, DDB_G0292746,
DDB_G0292858, DDB_G0293730, DDB_G0293856, desA, gpsn2, mecr, plaA, plc, salA, sapA, sapA1, sgmA, sgmB

Genes annotated directly: involved in, IEA; IBA (8):
DDB_G0268740 DDB_G0272845 DDB_G0268966 DDB_G0268964 fadB fadA DDB_G0294553 DDB_G0276083

Genes annotated directly: involved in, IBA (5):
DDB_G0275671, DDB_G0278415, DDB_G0278869, DDB_G0279019, DDB_G0283799

Identifier: GO:0006629
Synonyms: lipid metabolism
Parent terms: is a primary metabolic process
Child terms with annotated genes: fatty acid metabolic process (132); neutral lipid metabolic process (12); phospholipid metabolic process (148); sphingolipid metabolic process (46); isoprenoid metabolic process (25); steroid metabolic process (24); lipid biosynthetic process (226); lipid catabolic process (83); lipid modification (62); ether lipid metabolic process (5); glycerolipid metabolic process (125); fatty acid derivative metabolic process (5); liposaccharide metabolic process (29)
